# ZNF782 (zinc finger protein 782)

Organism: Homo sapiens
Source: ChEA3 tissue library, muscle
Content: genes co-expressed with the factor in samples of this tissue

Co-expressed genes (300):
RALGAPA1, MED13, N4BP2L2, CEP350, RIF1, VPS13C, ASH1L, UBN2, ZBTB20, AKAP9, ZNF407, TAS2R30, TMEM14EP, INO80D, HOOK3, KMT2C, LNPEP, GPATCH2L, ANKAR, VPS13A, ZNF573, NHLRC2, PHC3, BRWD1, ELK4,
RC3H1, ATAD2B, ATG2B, VPS13D, RICTOR, BRD10, SCAF8, ATP8A2P2, BIRC6, CTD-2540L5.9, SPG11, DMD, MYO9A, ADAM20, MKLN1, BAZ2B, ZNF780B, KANSL1L, SLC60A2, PCDHGB8P, ZNF236, USP34, WDR7, PIAS2, ANKRD12,
PTPRQ, MDM4, ZBED6, PCDHGA8, VCPIP1, CPLANE1, RTTN, CCDC66, UBR5, RP11-454F8.2, ROCK2, SMG1P5, ABCA5, TNRC6B, RP11-1023L17.1, FNIP1, NAA25, ARHGEF12, BLTP1, SETD2, ZNF721, MLANA, CRYBG3, SPATA31G1, CHD9,
RP11-274B21.1, MDN1, RAB11FIP1P1, PPP6R3, DMXL1, ZC3H6, GAPVD1, PCDHGB9P, ARFGEF1, MAP3K2, ALMS1, ELF2, MED13L, ZNF460, APC, YTHDC2, USF3, TCP11L2, RANBP2, IKZF2, ICE2, ZNF814, ZNF44, MKRN5P, DIAPH2,
DOP1A, BMP2KL, KCNRG, RORA, NCOR1, LONP2, TSPYL6, C6orf163, ZNF91, MFSD1P1, RP11-9J18.1, TAS2R64P, MLH3, UBR2, HELZ, SENP6, SNX13, CENPC, SPPL2A, HYCC2, TUT4, PCF11, TAS2R13, CAMSAP2, LCOR,
PKD2L2, PCM1, FANCC, ZFX, DENND4A, SPAG9, AC092881.1, EPC1, VPS8, HECTD1, CEP85L, SMG1P1, ZNF507, RP11-213G2.3, MPV17L, ZBTB37, SRMP2, GIGYF2, GPR18, ZNF808, ZNF280D, ERCC6L2, RAPGEF6, DPH6, BCLAF3,
AC003989.4, MGA, RP11-18B3.2, ZNF546, RP11-578F21.1, CPED1, HERC1, CACUL1, DYRK1A, CH17-472G23.4, RNF169, YBX1P3, NBEAL1, PHIP, KANSL1, NOL9, ZNF594, MBNL1, GDAP2, ATXN7, MTR, ZNF510, NFIA, LRIG2, SMAD4,
TAF1, RP11-176H8.1, ANKRD36, ZNF264, CDKAL1, SNRPGP4, XRN1, ARHGAP10, USP54, ZNF283, PURA, TATDN2P3, USP24, GS1-115G20.2, PRELID1P3, ZNF587B, CARF, CARINH, ZNF776, SNRPGP18, JAK2, RP11-315D13.1, AC006994.1, ATF7IP, SHPRH,
SMG1, FGD4, KAT6A, ARIH1, AC096949.1, ESR2, ARL17B, FBXL4, TPRXL, RRP8, ZNF417, DDX10P1, BPTF, RP11-775J23.2, BRAF, SOX6, ZNF101P2, AGO3, DOCK4, TMEM33, MIGA1, PCNX1, SYNE1, ZNF638, KLHL24,
RBM15, FBXL20, UBE3A, TAC4, TTC21B, PCDHGA5, PHB1P12, TAS2R18P, ZNF644, CEP192, ZNF233, DDX18P5, PDE4D, ZNF398, RP11-687F6.4, LRRC37A2, TDRD3, PIKFYVE, FANCM, THADA, TNRC6A, INPP5B, RALGAPA1P1, INVS, ZNF552,
MBD5, ZNF577, DDI2, SMG1P3, TRIP11, RP11-177N22.2, NEK10, RP11-5N19.3, LRCH3, SCAF11, ICE1, TET2, ANKRD26, CEP128, ERBIN, PCDHGA6, RP11-15J10.8, RP11-157K17.5, PLEKHM3, ARID1B, BDP1, USP15, ZNF81, NAA16, HMBOX1,
ZNF543, HIPK3, RBM12B, UNC13B, DST, ETF1P2, CTD-2265D6.2, AC107081.1, VPS26BP1, CLOCK, TOGARAM1, B3GALNT2, PTPN4, DICER1, KRT18P31, RALGAPA2, PUS10, ACOX1, RP11-1029M24.4, FBXW7, SP4, RP11-8L18.3, CSPP1, ABCC9, NRDE2
